Organism: Homo sapiens
Source: Gene Ontology annotations
Aspect: biological process
Evidence codes: IEA electronic annotation; TAS traceable author statement

Genes annotated directly (2):
- HCK (HCK proto-oncogene, Src family tyrosine kinase): involved in, TAS PMID:18538446
- PLEC (plectin): involved in, IEA

GO term: leukocyte migration involved in immune response
The movement of a leukocyte within or between different tissues and organs of the body as part of an immune response.
Identifier: GO:0002522
Synonyms: immune cell migration during immune response; immune cell trafficking during immune response; leucocyte migration during immune response; leucocyte trafficking during immune response; leukocyte trafficking during immune response
Parent terms: is a immune effector process; is a leukocyte migration; part of immune response
